Gynecomastia
Homo sapiens, Enrichr library GeDiPNet 2023

Set type: genes associated with a disease
Resource: http://gedipnet.bicnirrh.res.in/

Genes (91):
- INSR (insulin receptor)
- WT1 (WT1 transcription factor)
- SLC29A3 (solute carrier family 29 member 3)
- SDHB (succinate dehydrogenase complex iron sulfur subunit B)
- LEP (leptin)
- CUL4B (cullin 4B)
- HSD3B2 (hydroxy-delta-5-steroid dehydrogenase, 3 beta- and steroid delta-isomerase 2)
- PROK2 (prokineticin 2)
- ITGA3 (integrin subunit alpha 3)
- CCDC141 (coiled-coil domain containing 141)
- AXL (AXL receptor tyrosine kinase)
- PRL (prolactin)
- SPRY4 (sprouty RTK signaling antagonist 4)
- HPGD (15-hydroxyprostaglandin dehydrogenase)
- ERMARD (ER membrane associated RNA degradation)
- FGFR1 (fibroblast growth factor receptor 1)
- PROKR2 (prokineticin receptor 2)
- GNRH1 (gonadotropin releasing hormone 1)
- POLR3A (RNA polymerase III subunit A)
- PTEN (phosphatase and tensin homolog)
- SRY (sex determining region Y)
- CYP19A1 (cytochrome P450 family 19 subfamily A member 1)
- CHD7 (chromodomain helicase DNA binding protein 7)
- PIK3CA (phosphatidylinositol-4,5-bisphosphate 3-kinase catalytic subunit alpha)
- SEMA3E (semaphorin 3E)
- RSPO1 (R-spondin 1)
- SMCHD1 (structural maintenance of chromosomes flexible hinge domain containing 1)
- HDAC8 (histone deacetylase 8)
- CDH23 (cadherin related 23)
- CYP11B1 (cytochrome P450 family 11 subfamily B member 1)
- SLCO2A1 (solute carrier organic anion transporter family member 2A1)
- LAS1L (LAS1 like ribosome biogenesis factor)
- SDHC (succinate dehydrogenase complex subunit C)
- FGF8 (fibroblast growth factor 8)
- CYP11A1 (cytochrome P450 family 11 subfamily A member 1)
- LEPR (leptin receptor)
- NR5A1 (nuclear receptor subfamily 5 group A member 1)
- PHF6 (PHD finger protein 6)
- TAC3 (tachykinin precursor 3)
- HESX1 (HESX homeobox 1)
- NR0B1 (nuclear receptor subfamily 0 group B member 1)
- KISS1R (KISS1 receptor)
- SOX10 (SRY-box transcription factor 10)
- GNRHR (gonadotropin releasing hormone receptor)
- WWOX (WW domain containing oxidoreductase)
- SEC23B (SEC23 homolog B, COPII component)
- SRA1 (steroid receptor RNA activator 1)
- CYP21A2 (cytochrome P450 family 21 subfamily A member 2)
- HFE (homeostatic iron regulator)
- RBM28 (RNA binding motif protein 28)
- ZBTB20 (zinc finger and BTB domain containing 20)
- HSD17B3 (hydroxysteroid 17-beta dehydrogenase 3)
- SDHD (succinate dehydrogenase complex subunit D)
- SLC52A3 (solute carrier family 52 member 3)
- DCC (DCC netrin 1 receptor)
- HS6ST1 (heparan sulfate 6-O-sulfotransferase 1)
- LHB (luteinizing hormone subunit beta)
- PNPLA6 (patatin like domain 6, lysophospholipase)
- KLLN (killin, p53 regulated DNA replication inhibitor)
- STK11 (serine/threonine kinase 11)
- AIP (AHR interacting HSP90 co-chaperone)
- ANOS1 (anosmin 1)
- FMR1 (fragile X messenger ribonucleoprotein 1)
- SEMA3A (semaphorin 3A)
- FEZF1 (FEZ family zinc finger 1)
- MAP3K1 (mitogen-activated protein kinase kinase kinase 1)
- POLR3B (RNA polymerase III subunit B)
- MEN1 (menin 1)
- IL17RD (interleukin 17 receptor D)
- AR (androgen receptor)
- AKT2 (AKT serine/threonine kinase 2)
- DMRT3 (doublesex and mab-3 related transcription factor 3)
- NSMF (NMDA receptor synaptonuclear signaling and neuronal migration factor)
- SLC52A2 (solute carrier family 52 member 2)
- CYP17A1 (cytochrome P450 family 17 subfamily A member 1)
- SOX9 (SRY-box transcription factor 9)
- SH3PXD2B (SH3 and PX domains 2B)
- RNF216 (ring finger protein 216)
- VAMP7 (vesicle associated membrane protein 7)
- GATA4 (GATA binding protein 4)
- COQ8A (coenzyme Q8A)
- CYB5A (cytochrome b5 type A)
- DUSP6 (dual specificity phosphatase 6)
- FLRT3 (fibronectin leucine rich transmembrane protein 3)
- TACR3 (tachykinin receptor 3)
- KISS1 (KiSS-1 metastasis suppressor)
- ALMS1 (ALMS1 centrosome and basal body associated protein)
- WDR11 (WD repeat domain 11)
- FGF17 (fibroblast growth factor 17)
- ZFPM2 (zinc finger protein, FOG family member 2)
- AKT1 (AKT serine/threonine kinase 1)
